Organism: Homo sapiens
Source: DSigDB
Evidence: ChEMBL activity

Targets (11):
- ALOX15 (arachidonate 15-lipoxygenase): Potency 3981.1 nM
- CBFB (core-binding factor subunit beta): IC50 4200.0 nM
- GAA (alpha glucosidase): Potency 31622.8 nM
- HSD17B10 (hydroxysteroid 17-beta dehydrogenase 10): Potency 2511.9 nM; Potency 31622.8 nM
- KDM4A (lysine demethylase 4A): Potency 35481.3 nM
- MAPT (microtubule associated protein tau): Potency 7943.3 nM; Potency 14125.4 nM
- NCOA1 (nuclear receptor coactivator 1): EC50 8811.0 nM
- PPARG (peroxisome proliferator activated receptor gamma): EC50 8811.0 nM
- RECQL (RecQ like helicase): Potency 6309.6 nM
- RUNX1 (RUNX family transcription factor 1): IC50 4200.0 nM
- THRB (thyroid hormone receptor beta): Potency 31622.8 nM

Compound: SMR000103217
